Organism: Xenopus tropicalis
Source: Gene Ontology annotations
Aspect: cellular component
Evidence codes: IEA electronic annotation

Genes annotated directly: part of, IEA (4):
atp5mc2, atp5mc3, atp6v0b, atp6v0c

Further genes annotated to more specific terms (8):
atp6v0a1, atp6v0e1, atp6v0d1, atp6v0a4, atp6v0d2, tcirg1, atp6v0e2, atp6v0a2

GO term: proton-transporting two-sector ATPase complex, proton-transporting domain
A protein complex that forms part of a proton-transporting two-sector ATPase complex and carries out proton transport across a membrane. The proton-transporting domain (F0, V0, or A0) includes integral and peripheral membrane proteins.
Identifier: GO:0033177
Parent terms: is a membrane protein complex; part of proton-transporting two-sector ATPase complex
Child terms with annotated genes: proton-transporting V-type ATPase, V0 domain (10)
